microRNA set: ATXN10
Species: Homo sapiens
Database: miEAA, miRTarBase mature

microRNAs (4):
hsa-miR-23b-3p, hsa-miR-155-5p, hsa-miR-30a-5p, hsa-miR-21-5p
